# Schmidt-Lanterman incisure

Organism: Canis lupus familiaris
Source: Gene Ontology annotations
Aspect: cellular component
Evidence codes: IEA electronic annotation

Regions within compact myelin in which the cytoplasmic faces of the enveloping myelin sheath are not tightly juxtaposed, and include cytoplasm from the cell responsible for making the myelin. Schmidt-Lanterman incisures occur in the compact myelin internode, while lateral loops are analogous structures found in the paranodal region adjacent to the nodes of Ranvier.

Genes annotated directly: located in, IEA (5):
- CLDN19 (claudin 19)
- JAM3 (junctional adhesion molecule 3)
- MPDZ (multiple PDZ domain crumbs cell polarity complex component)
- PALS1 (protein associated with LIN7 1, MAGUK p55 family member)
- PRKCI (protein kinase C iota)

Identifier: GO:0043220
Synonyms: Schmidt-Lanterman cleft
Parent terms: is a cellular anatomical structure; part of compact myelin
